FOXH1 21741376 ChIP-Seq EPCs Human
Homo sapiens, Enrichr library ChEA 2022

Study: PMID:21741376
Set type: target genes near binding peaks of a transcription factor in ChIP experiments
Resource: https://maayanlab.cloud/chea3/

Genes (1586):
HFE, ABL2, ANKRD9, FYRD1, TACC2, SCNN1G, COL20A1, COLEC12, PELI2, RAD52, LCNL1, DUSP1, HLA-F, FRAT1, GABRQ, HSPB3, TRIM13, LYPD2, OPTN, DLX1, ABCD4, ID1, XPC, LYZL1, GPR63,
GAL, SCD, ADM, KREMEN2, VAMP5, PYGL, RHBDF2, LNX2, RGSL1, QTMAN, ABCG4, CBL, RRP7A, PHLPP2, DDX55, SHQ1, C7, G3BP1, CTSF, TRIM49, PMF1, FAM3C, TUT1, UGGT1, STX7,
CCDC88C, LYRM2, HLA-DPB1, ATOX1, SOX15, FAM167B, MCPH1, SMCP, ATP8B2, TMEM132D, STRAP, TJP2, IQCF6, CPO, DHX35, PCSK2, ZNF76, OPN5, CMPK2, SCARA5, CTSE, TMEM126B, WWP2, H6PD, MFF,
FAM161B, PPARD, HS3ST5, RASSF8, OXER1, SFRP5, IL1RN, SLC28A3, TP53INP2, CHPF, BCHE, KLHL34, ESR2, FKBP2, SSH1, STAT5A, SPOCK2, RNASE12, CR2, DNAJC30, MYOT, EFCAB10, EXTL1, RNF186, MESP1,
ALPL, PPP1R7, HAUS1, RIMBP3B, RPL22L1, SLIT3, IL17A, OR10X1, ST8SIA6, PLB1, STK38L, CACNA2D4, SAR1B, PSMC4, GH2, FAHD1, TRPC1, ACE2, CXXC1, TFDP3, OR51G1, TUBB2B, IL4R, DNMBP, SDHAF2,
MARCO, DUXA, KHDRBS3, PLEKHG5, COPZ2, PRPS1, DEFB127, OVCH1, ARID1A, TM4SF18, ABHD3, SNAPC5, TSEN2, FARSA, KCNK17, WRN, LRRC42, HTRA3, RAB4A, KRT86, SMC2, OR51B4, WDHD1, GLB1, ADAM19,
EYA2, OR8S1, AWAT2, CRLF1, CEP55, PIR, ACAP2, KLHL8, TECTA, BTBD19, OR4D9, AIFM2, OVOL2, TOX, VASP, RNF215, NCOA7, DSN1, ADORA1, PIK3C2A, PRSS35, MTX2, BOC, ZBTB33, CDO1,
GYG1, PPP3CB, SLCO2A1, KCNK5, OR51B5, DUSP5, OTOP3, NEIL2, PITPNM1, COX8C, UBE2U, THRA, BCCIP, OR13D1, SDSL, PTGER2, DHX32, ETV7, POLR2C, NOBOX, SSBP2, ZNF324, MYOF, BHLHE40, CUX1,
HSPA1B, ATP2B3, SLC46A1, CACNG3, MCFD2, S100A14, EMILIN2, NFATC3, ZNF347, RBBP8, PDE8A, INPP5D, OR10K1, DCTN6, OR51E1, EBF2, NDN, CLEC10A, SUCLG1, MECOM, LCE1C, ZYG11A, MAP7D2, TIFAB, RNPEP,
TACR2, KCNJ15, TCF15, OR10G2, ASZ1, SFMBT1, ACOT13, TRIB1, USHBP1, GSTM5, GDF15, ARF1, TFPI2, ELOVL5, SMG1, TAF10, HDAC7, ZNF577, FSCB, DNASE1L3, PRR18, RSL24D1, GABRG3, EPHA8, PPP1R2,
PEX2, CLVS2, STYX, CD300LF, RAPH1, GRIN2B, ZFAND6, PLAGL2, LMNB2, TMEM143, ASL, HMMR, DDX6, VGLL3, CEP164, KCNH8, GOLGA7B, PRCD, AJAP1, ZNF639, TLR3, WDFY3, MAP4K5, ZNF311, RPF1,
IGFBPL1, POT1, RPRML, MAP3K10, ARMC2, SCARB2, FIP1L1, GNPDA2, RPP30, TOMM40L, ZNF407, CA14, DNASE2, TMEM117, TMEM175, OR2AT4, LRIG2, ASB2, LIF, RBM3, MEI1, RBM11, FAM186B, BIN1, UBL7,
SGPL1, SERPINA10, RELN, TMEM14C, TBC1D22A, TMEM132A, CCDC110, EPB41L1, PTPRM, NPEPPS, YIPF1, OR2A25, FEN1, FGF8, ZCCHC4, EFHC2, ZP4, CNGA4, MAP6D1, CARD9, SCP2, ZFP90, NEDD1, FA2H, TMEM42,
GPR19, OTOF, DNAJB14, KLK13, EHHADH, TM9SF3, KIAA0040, APOC3, WHAMM, COL27A1, PLEKHG4B, EIF2S1, POU5F1B, HAMP, ECE2, DDX50, CALM2, FRMD1, STXBP5L, RIMBP3C, FBXO38, MAP3K13, EFEMP2, DNAJC25-GNG10, CLCNKB,
CDKAL1, GP5, KCNJ6, RIPK4, KIF26B, IL19, VPS13B, ZNF749, REV1, RGN, UTRN, PAQR3, HM13, STAT1, CNDP2, CRB2, YAP1, PDYN, C1S, RND2, LHX2, STX3, RIMS4, CLEC18B, CD1D,
GSTM1, DNPEP, GPR149, HMG20A, FOXA1, EEF1E1, SKAP2, SPARCL1, KRT6A, EIF1B, NTNG1, WDR76, ITIH5, ME3, FBXL5, RAX, ZC3HC1, SEC24C, ELAVL3, STX16, THAP9, KBTBD13, E2F8, ZIC3, TRNAU1AP,
PRDM1, PODN, APH1A, CASKIN2, CYP1A2, EFR3B, MTHFS, RPS14, TRAF3IP3, CCDC62, E2F6, ADCK1, CAPN11, NAMPT, TIMM13, SPRR2A, CLGN, EPS8L3, TIGIT, KIF16B, ANXA7, MT4, CDS2, PFDN2, OR51A2,
SRA1, RIN2, REG4, ZNF652, NICN1, IFT56, TTLL1, SP100, TMEM87B, ZFYVE9, AKT2, TCEA3, IL33, GPR183, LRTM1, MBOAT7, SFN, TTC1, TAB3, CHADL, KIFC1, PLEKHM3, BGN, GOLGB1, HTR5A,
ERGIC1, NUDT19, PRKCA, ASF1A, STK32B, PABPN1, SLC22A8, PLAGL1, TMEM219, PCMT1, TNFSF11, PCDHAC1, ENAM, MUC4, MYOZ1, OSR1, COPS4, CLDN23, PARD3, NBPF15, RNF19A, STK11, SGPP1, ECSCR, ANXA3,
KIF25, HES4, PODXL, DYNC1LI1, CRTAM, ADD1, IL17B, NAE1, ING2, GDPD2, CRIPT, GIP, MYF5, RNF157, SUZ12, SYT5, SYNM, RREB1, ZC3H7A, ELAVL2, FRMPD1, MYH9, CLEC4C, HSPA4, SERPINB7,
ZNF425, CD1B, REG1A, MRPL37, OR1L1, ZHX3, DHX9, DPCD, CSF1R, LMOD1, AGGF1, KLK2, ANO8, EHF, CREG1, ZNF610, MYO10, PSMD6, ANKRD31, SHB, GLIS1, SMOC2, FBN1, FRAT2, TDG,
DAOA, SHC2, FHDC1, KLK7, LRP1, PTPRK, PANX3, IDH3G, RSRC1, NCR2, RNF26, TNRC6C, PIK3CG, EFNA4, FCGR3B, ENPP5, USP21, PRSS1, CORO2B, TNFRSF11B, WSB1, SNAPC1, TCTN2, ZNF701, MED24,
CYP20A1, CSNK1E, KCNQ2, CTSW, CHURC1, NCOA2, HAPLN3, ACOT6, FXR2, IFIT3, ZNF224, RFX7, KRTAP15-1, MAML2, ALDOC, TMEM212, RMND1, PDP2, SERPINE3, SIDT2, FSIP1, RTN4R, MYO3A, DDX27, SHANK2,
TRIM69, CAPSL, SHROOM4, TNRC6B, ACSBG1, PGBD1, USPL1, GALNT7, GPX3, B3GALNT1, KIDINS220, KCNRG, HNRNPA0, MYF6, SCGB2A2, POFUT3, KCNK9, OR8B4, DGAT2L6, EXOSC2, PLK4, TXNDC2, FCF1, BEST4, CAPN14,
RANGRF, DEFB123, SEC14L3, TOR2A, KISS1, KCTD13, TMEM81, CALB1, OR5A2, MBNL3, CCDC38, NOC3L, TIMM10, DEFB110, MRPL43, ATP6V1G3, CEACAM19, U2AF1, SEC31A, NKX1-2, SYNC, KEL, HEPN1, UNK, LACTB,
TMCO1, KLHL11, PTPN1, WFDC10B, PTPN13, NEUROD6, PAX9, SDR42E1, MFN2, SEC16B, PCSK5, LRGUK, SERPINA6, CSDE1, APOD, CDX2, FCGR2A, SH3PXD2A, RFC4, AK1, MYOC, ZNF687, EDC3, SPATA12, HRG,
LYG1, SLAMF1, RAB32, WDR44, PITX2, OR5L1, ANKRD10, MEGF6, TSPAN18, HSPB7, CCDC61, ABCA8, PIAS3, PLA2G2D, DDI2, PEX5, TMPRSS2, TNFRSF9, TUBB6, CCL16, OR10G7, FKBP10, SPRY2, MND1, HGD,
ETAA1, FABP4, OSBPL9, POM121C, CPPED1, PITPNM2, TMEM182, DACT1, RPL5, NEBL, PPP1R9B, BNIP3L, STK39, ABI3BP, RAP2A, SESTD1, XYLT2, SERPINA4, CPB1, ZNF678, GLIPR1L2, FGD5, MTHFR, CISD3, PLA2G5,
TRIM4, OASL, DOCK2, SEPSECS, SP9, KDM5A, CXCL13, RPRD1B, FPR1, HIGD1C, MTX1, SOHLH1, NFKBIZ, GGCX, FGA, NDUFA12, ETV5, SAMD11, DNAJC19, MAP7D3, CDK15, HFM1, CCR5, COL28A1, CHRNA4,
GPRC5D, CMIP, NCALD, FUBP1, NT5M, PKDCC, SLC30A4, OR13F1, ENOX1, CDYL2, UNC5D, EXOSC9, WDFY2, SPSB1, CMTM2, PLEKHM2, CRABP1, PTGDS, SLC22A2, CER1, KCTD12, DCLK3, DAP, IL12B, DYRK3,
PAQR8, FCGR1A, PRKAB1, TFB2M, GPR155, ZNF700, TRDN, AK3, TMEM179B, NLRP11, SDR16C5, PSIP1, AP1S2, ITM2B, SRD5A2, EI24, SPOPL, PARP6, VRK2, FOXN2, PNP, RGS8, S100A6, ARSF, FRY,
KRCC1, PKN3, CBLN1, POM121L2, FEV, DPEP3, ACOT9, CABP2, FIGNL1, ALOXE3, CCT8L2, EIF2AK2, SLC9A6, POU3F3, NEU1, DRD3, SH2D4A, PI4K2B, RABGEF1, ARL15, PRIM2, C8A, SKI, INPP1, PRKAG3,
HHLA2, NOL12, NFAT5, SLC6A13, GPC2, IL17RD, PTS, LCT, ZFP1, BCL11B, CCDC13, SLC17A1, ADRA1B, FGF2, PHEX, ZNF860, ZNF318, SVOPL, PNPLA4, IL22RA2, MTMR10, HIF1AN, UBR2, BMP2K, ZFHX3,
FGG, PSMD7, MTMR9, FBXO28, MTIF3, FAR1, GTF3A, KCNIP4, ESAM, DMRTC2, NDRG3, AMZ1, SPARC, GMCL1, NGF, IL34, TCF7L2, GPBAR1, TNP2, EFNA5, LRRC47, CLEC4E, IPO9, OR10AD1, COMMD2,
SLC10A6, RNASEL, HABP2, CXCR5, ZNF114, ATP6V1E1, PGLYRP1, KRT73, TCF7, PGBD5, TRMT61B, RCAN3, MLLT3, GRM4, AMDHD1, ITGB7, TRIM6-TRIM34, FN1, SLC25A37, ARL4D, ZNF324B, TMEM200B, ANKRD45, PIK3IP1, MAPK10,
ATP2B1, RPS27L, HPX, SYPL2, LRRC2, ANGPTL4, ZNF782, MTA3, MAGOHB, EXOC7, DTNBP1, RSPO4, ALDH3A1, PILRA, MSR1, NEU2, DMXL2, CDKN1B, WDR88, TRPM5, SLC43A1, IGFL3, EPB41L5, DNAJB4, ROCK2,
LRRC4B, SLC12A5, TMEM132E, CLPX, COPS6, IL12RB2, OR52W1, ATAD2, LRIG1, RGS6, SH3TC1, ERMP1, COXFA4L2, SPATA21, LAMP1, WDR18, ELF3, GALNT14, CDK5, CIDEA, SLC6A19, PRKD3, ARSI, PDLIM1, SALL1,
NDUFS5, MPHOSPH10, ZNF71, SMPD1, ARFGEF1, COL6A3, TRIM66, MKRN1, ASB14, PHOSPHO1, MAP7D1, DST, SPG11, TIPIN, POP7, RHOBTB3, AAK1, SLAMF6, TACC1, GFRA3, TNFAIP8, TNP1, DNLZ, ARL11, GRIA2,
RAD54L2, CLCF1, PAQR6, PKD1L2, PIF1, GPR6, HPCAL4, CNTN4, TMEM167B, MCF2L2, SHMT2, KIF5C, WTAP, TRH, CD200R1L, FABP5, BPGM, LNPEP, KLF15, B3GAT3, SYT6, TM9SF4, WARS2, KHSRP, THRAP3,
ANKMY1, BUD13, IARS2, CCDC81, METTL2B, RAB27A, SMCHD1, GIMAP6, SEMA3F, PPARGC1A, TNFRSF13B, OR5T1, CDC42EP1, ITPRIP, CCL27, TMX4, TMPRSS11A, USP39, SERPINA5, TMEM63B, UPK1B, ZSCAN21, HECW1, NUMB, TOMM7,
CASP8, RPL10L, BEX2, CCDC89, EGFLAM, TMEM183A, FNBP1L, TMTC4, MAP2K7, AP4E1, FCGR2C, ZNF572, TCEAL1, ATF7IP2, AMBN, OAZ2, PTPRC, INHBB, DEGS2, TOR1B, SNX16, BEND6, FBXO16, TEAD4, CCDC141,
GLS, ASPA, GRM7, FREM1, CHI3L1, IRS2, DLAT, CHRNB3, ST6GALNAC3, ENPP1, FGFR1, SLC4A8, FZD10, SCGB1C1, ROR1, ZNF284, TMBIM6, CRYAA, DEXI, AFM, TBC1D8B, HAUS3, NUP205, KIAA1755, DCDC2B,
CKM, ZP2, XKR8, TMEM200C, UTP14A, HAP1, TRAM2, NPS, RLF, TSC22D1, FGFR2, SRF, MRPL46, EEPD1, SRGAP2, TTLL4, RARG, SLC39A6, KALRN, GPATCH1, RGPD3, MMP2, P2RX5, AP2A1, NR4A2,
PLAUR, AGR2, ADRA2A, DSC3, SULT1E1, POLR2I, PIGV, CELF6, SLC29A3, MAGI2, DAZAP2, PSG11, PLEKHG2, TRIM71, TLCD2, CFAP144, ACTN4, ARMC3, GCLM, MIER2, MOCS1, ACY3, TIMM17A, SERPINE2, ZNF8,
SLC22A10, BARX1, MAK16, FGF1, RBM4, AGXT2, ZNF524, RECK, BID, ACSL5, UBE2L3, SENP8, NKAIN1, CADM3, KCNQ5, ALK, LEKR1, LYZ, SCN5A, SLC25A3, CDRT15, BMX, SLC1A7, CD160, GNPTAB,
RNF138, LHX5, PRKX, WFDC13, CCDC157, PINK1, SEPHS2, NXPH4, ZNF146, TRAPPC10, MAGI1, LEPROTL1, ZBTB43, TIMD4, TP53RK, BCL2L15, APC, ZDHHC7, PRKCH, MAP3K4, SLC25A38, SPRYD3, TEK, BASP1, PGPEP1L,
GIN1, MAP4K4, ADNP, KIF24, YEATS2, IQCH, NARS2, ARHGEF10L, METTL5, PARD6B, TMEM25, ANGPTL1, OAS3, ANKRD1, NDUFAF4, XRCC3, CD163, DPEP2, ZBP1, OR5A1, SLC9A2, GNAT2, STRN3, OR4N5, DEPDC7,
ZNF623, BTLA, SLC1A4, YY1AP1, ACVR1, CLN6, TCEAL4, CELA2B, NT5C2, ELL2, ADAM17, TNFRSF1A, DBNDD2, PDP1, TMEM62, SAE1, TRIM65, ABCD2, ASB16, ST8SIA3, PHC1, APOB, HOMER3, KPRP, KCTD2,
TSPYL4, PNPO, PIK3R1, ROPN1, IFFO2, PNMA1, ARPC3, PYHIN1, TNFRSF21, SGSM2, PRPF38A, FAM153B, RHOC, LAMB1, UTS2, SCLT1, CRYGN, STT3B, EIF3A, COLEC11, ISLR, ARL10, CROT, NEUROD2, PTGDR,
KMO, KIF19, CCDC39, DCD, XRN1, OR51B2, TMCC1, CPB2, PPP2R2A, CEP57, NSUN6, CLP1, TMEM86A, MXI1, ENTHD1, GJA1, RSF1, HHAT, ZC3H15, BANP, COQ7, NOP2, NUB1, CBR4, SCGB1D1,
BAZ1B, CCKBR, CD93, GALNTL6, PDGFRA, SHC4, MED13L, ACTR2, PUS10, TOP2B, SATB2, ZSWIM6, IL23R, FGFR4, RHBDD1, ZNF607, SLC45A1, PLEKHB2, MKI67, KLK1, KRTAP13-1, HCG22, SERINC2, OR1L3, CRHR1,
DAB1, IGBP1, BAG3, CRLS1, SECISBP2L, OVOL1, AFTPH, TRPC3, COG2, IFT88, FOSL2, CNN1, PTDSS1, PLA2G4C, ATXN3, APBB2, ACBD3, DERL3, STARD3, TM6SF1, GYPC, CYP26C1, SMC5, BLM, RASAL1,
OR11H1, FIBP, SLFN12L, SEC13, CRNKL1, FES, HSF5, USP2, MAP1LC3B2, SIX1, HSD17B4, KRT79, NCAPH, FBXO2, PIH1D2, ASAH2, BMPER, ZKSCAN3, IL1A, ADAM15, CD9, PHKG2, OSBPL11, COPS7A, FZD2,
FUS, C2CD4D, STAR, RTKN, MAST4, ST6GALNAC6, PREB, FAM135A, ABHD12, PLEK2, TAF6L, RNF214, SIPA1L1, POLR3B, DOCK8, LIG1, KRT222, PCBD1, UBE2T, SLC11A1, KRT37, RSPRY1, FCGR3A, SNED1, HOXD12,
DNM1, PTAFR, DARS2, TREM1, CHRNE, MCOLN2, RNFT1, COL13A1, FAM184A, ARHGAP18, ZFYVE21, SPATA6, FCGR2B, TBX4, BACE1, UCHL1, TP53I11, IFITM2, SCAMP3, HNRNPU, MFSD6, CDC42, LGALS7, FABP9, TTC32,
PLCE1, UQCRHL, ATP12A, CDC6, CLEC18A, RCBTB2, SPIN1, NFIA, NUDT7, SOX1, TSPYL1, SMC4, ZBTB41, ZBTB40, IMPACT, EMX2, DYRK4, SAMD14, TCEAL7, GTF3C4, NIPSNAP1, DCAF16, THOC1, GSTO2, ZNF486,
ELMO2, FMNL3, CAPZA1, DDIT4, BMI1, TAS2R3, URM1, SLC2A2, TTL, PFAS, SYT17, ZNF35, ZNF595, ASTN2, TADA2A, DGKZ, GMEB2, SYNGR4, DIO1, KIF7, LPIN2, PLEKHH1, OR2Y1, HDAC5, MAPKAP1,
GPR83, OTOR, MYBPHL, POU6F2, CLIC6, MTF1, FOXP4, TLE6, AFAP1L1, BRD4, HSD3B7, CCDC90B, MAFB, BCR, ITPR1, RDH10, TPI1, KPNA4, STRADB, CFTR, UBAP2, TAS2R40, ATP10B, ANKRD46, DRC5,
RPA1, C2, CDK2AP2, TFF2, SSBP3, NDUFV1, RNASET2, KCNH1, ASB15, THUMPD2, NBL1, BAD, NT5C1A, SLFN12, THAP1, DPH3, LY75, PAX2, UVRAG, SSTR2, FAM107B, WNT16, PGK1, EIF3I, NEK5,
HDAC6, MBD2, VPS28, TMEM223, CREB1, HS3ST2, GDI1, ITSN2, PHF19, LPCAT4, FGFBP2, ACADS, FAM167A, PPARA, BIRC5, APOBEC3C, PSG6, CHD2, MTHFD2L, ACSM1, GGN, TMEM170B, RAD21, PTGIR, GJA10,
NR3C2, SNX21, CYP3A7, TMEM45A, ATXN1, WWC1, IRF6, ZNF211, SLC39A14, SH2D6, LETM2, SCGB1D2, NCOA3, C1QC, YPEL5, SCN1A, BAG1, DRG2, USP22, VGLL2, MYOM2, HLA-DQA2, BOLA1, IGF2BP1, TMBIM4,
HINFP, ARHGAP24, TUBGCP4, TESC, DGKH, DND1, ANGPT1, KIF23, CRNN, HAL, DMRT1, APOC2, CDC45, VAPA, VIP, EIF2B3, CMTM3, KLF2, HEG1, XKR6, ANKRD49, PLA2G3, ARHGAP25, ESD, CLDN1,
CMTM7, ACOT1, ITGA1, DRD5, IGFBP5, ME2, PLEKHG3, PPDPF, LIM2, CRTAC1, RUNDC3A, APOBEC3D, SIDT1, GALR3, NPTN, CD300C, NSUN5, ZAR1, MAMDC4, ARL2, BBS7, FAM169A, GBP1, GALK1, ARHGAP8,
DSG4, SPTB, ACADVL, TRIM50, TSPAN2, AARS2, A4GALT, UBLCP1, SOX17, DYNC2LI1, NHERF4
